# interleukin-23 binding

Organism: Homo sapiens
Source: Gene Ontology annotations
Aspect: molecular function
Evidence codes: IBA biological aspect of ancestor; IPI physical interaction

Binding to interleukin-23.

Genes annotated directly (2):
- IL23R (interleukin 23 receptor): contributes to, IPI with IL23A PMID:12023369; IBA
- IL12RB1 (interleukin 12 receptor subunit beta 1): contributes to, IPI with IL23A PMID:12023369

Identifier: GO:0042019
Synonyms: IL-23 binding
Parent terms: is a cytokine binding
